Organism: Mus musculus
Source: miEAA, miRBase Seed family mature

microRNAs (1):
mmu-miR-5625-5p

microRNA set: CCGGAAG
